PMC4859429 F2
Homo sapiens, Enrichr library PFOCR Pathways 2023

Study: PMC4859429
Set type: genes read from a pathway figure of a published paper
Resource: https://pfocr.wikipathways.org/

Genes (20):
AKR1C1 AKR1C18 AKR1C2 AKR1C21 AKR1C3 CYP17A1 HSD17B10 HSD17B2 HSD17B3 HSD17B6 HSD3B1 HSD3B2 HSD3B3 HSD3B6 SRD5A1 SRD5A2 STAR UGT2B1 UGT2B15 UGT2B17
